Organism: Homo sapiens
Source: DisGeNET, curated associations
Class: Finding

Associated genes (6):
- ERBB2 (erb-b2 receptor tyrosine kinase 2): score 0.40; UNIPROT; 1 papers
- TP53 (tumor protein p53): score 0.40; GENOMICS_ENGLAND; 0 papers
- H3-3A (H3.3 histone A): score 0.30; UNIPROT; 3 papers
- IDH2 (isocitrate dehydrogenase (NADP(+)) 2): score 0.30; UNIPROT; 2 papers
- LZTR1 (leucine zipper like post translational regulator 1): score 0.30; UNIPROT; 1 papers
- H3C1 (H3 clustered histone 1): score 0.30; UNIPROT; 1 papers

Disease: GLIOMA SUSCEPTIBILITY 1
UMLS: C2750850
